# MICOS complex

Organism: Homo sapiens
Source: Harmonizome dataset GO Cellular Component Annotations 2025
Set type: cellular component
Association: gene-cellular component associations from curated gene annotations
Measurement: association by literature curation

Genes (9):
- APOO (apolipoprotein O)
- APOOL (apolipoprotein O like)
- CHCHD10 (coiled-coil-helix-coiled-coil-helix domain containing 10)
- CHCHD3 (coiled-coil-helix-coiled-coil-helix domain containing 3)
- CHCHD6 (coiled-coil-helix-coiled-coil-helix domain containing 6)
- DNAJC11 (DnaJ heat shock protein family (Hsp40) member C11)
- IMMT (inner membrane mitochondrial protein)
- MICOS10 (mitochondrial contact site and cristae organizing system subunit 10)
- MICOS13 (mitochondrial contact site and cristae organizing system subunit 13)

Link: http://amigo.geneontology.org/amigo/term/GO:0061617
